Organism: Canis lupus familiaris
Source: Gene Ontology annotations
Aspect: biological process
Evidence codes: ISS sequence or structural similarity

Genes annotated directly (1):
- GP2 (glycoprotein 2): acts upstream of or within, ISS

GO term: antigen transcytosis by M cells in mucosal-associated lymphoid tissue
The process of antigen transcytosis carried out by M cells in the mucosal-associated lymphoid tissue (MALT). Transcytosis is the process of the directed movement of endocytosed material through the cell and its exocytosis from the plasma membrane at the opposite side. M cells are specialized epithelia cells with a microfold structure that are adept at moving antigens from the gut lumen to antigen presenting cells in the MALT.
Identifier: GO:0002412
Synonyms: antigen transcytosis by M cells in MALT; antigen transport by M cells in MALT; antigen transport by M cells in mucosal-associated lymphoid tissue
Parent terms: is a transcytosis; part of antigen sampling by M cells in mucosal-associated lymphoid tissue
